Transcription factor: ZNF579 (zinc finger protein 579)
Species: Homo sapiens
Database: ChEA3, Enrichr query co-occurrence library
Content: the 300 genes that most often appear with the factor in gene lists submitted for enrichment analysis

Co-occurring genes (295):
GDF15, NCOA3, MRPL41, EGR1, HOOK2, SMIM29, MRPS12, JUNB, HSPB1, ZNF524, CSTB, JUND, JUN, PKN1, FSCN1, BHLHE40, PXDN, CCDC85B, CEBPB, IRF2BP1, EPN1, FASN, LRIG1, BCL3, ZNF580,
ZNF787, ITM2C, H1-10, TMEM160, CDKN1A, CTXN1, ZNF358, PPDPF, AGRN, H2AX, DDIT4, NR2F6, ANTKMT, BBC3, LRFN4, SCAND1, DDR2, AGPAT2, ZFPM1, CKB, DNPEP, CDC42EP1, ISG15, SCARF2, ID1,
IER5L, TRIB3, IER3, IRF7, JOSD2, SSBP4, HES4, MKNK2, CHPF, IER2, GPSM1, NAT14, RABAC1, GRN, RELB, RHOB, GNPDA1, SLC75A1, TMUB1, MLF2, ZNF865, FIZ1, DBN1, PLEC, ABCB1,
HAGHL, POLR1G, SCAF1, MEX3D, TMEM132A, OGFR, LGALS1, S100A6, UBALD1, ZNF219, PRR7, TRAF3, MIB2, ZNF628, EVA1B, ID3, GADD45B, CTU1, IRF2BP2, MBD3, ZNF444, SIX5, PWWP2B, MT2A, ZNF414,
ALKBH7, MARCKSL1, PDLIM7, COMTD1, FBRSL1, NME3, MACROD1, IRF2BPL, NPDC1, NOP53, SPATA2L, SOX4, TRMT61A, RPL28, LRP3, ZNF205, TNFRSF12A, CHAC1, FKBP8, TSPO, ZNF703, PIM3, BCAT2, ZFP36L1, KIFC2,
FBXL15, TPGS1, DPP7, SERPINH1, COL18A1, FOS, KLF16, SLC12A7, TINAGL1, TRIM28, CIC, ZNF784, FANCA, CTSD, COL6A1, NEURL1, ATP5F1D, NCOR2, MDK, SLC1A5, CITED2, GAA, DDOST, CCDC106, TSPAN4,
F2R, SLC33A2, MCRIP2, LMNA, PRR12, INAFM1, GPX1, YDJC, WIZ, ZNF598, CDT1, TSSC4, BCAR1, SF3A2, LGALS3BP, DPYSL3, MAP1S, ZNF503, UBE2S, PCBP4, WDR18, SQSTM1, CHTF18, LZTS2, ZNF581,
PRKCSH, PNKP, GIPC1, CEBPD, GC, PCDHB16, RNF126, CITED4, MYC, TRABD, RBM42, ZNF362, SLC2A4RG, PAXX, ZBTB45, SERTAD1, PGAP3, METRN, ABHD17A, CTDSP2, CNOT12, PRNP, CRTC1, KLF2, BICRA,
SIGIRR, MCRIP1, PPP1R16A, ULK1, HHAT, ZFP36, ALDOA, H1-2, DDAH2, POLR2D, FTH1, FAAP20, PPP1R15A, MRPL13, AURKB, TST, RPS2, NDUFS7, RPS19BP1, APOE, NUPR1, CCND1, RPLP1, MAP2K2, HOOK1,
ZNF467, CAVIN3, SIRT6, LIMD2, TIGD5, METTL26, ZNF428, PPP1R12C, SPHK1, HMGA1, PTP4A3, TNRC18, EMP3, GAMT, MRPS7, FTL, GPC1, NOTCH1, REXO2, KMT5C, NAPSA, GADD45G, CXXC5, SPPL2B, HELZ2,
ASNS, PIGQ, IRS2, EIF4EBP1, CELSR1, PARP10, WDR81, SLC2A1, SHISA5, PHLDA1, MRPS34, AURKAIP1, ZYX, MRTFA, ALDH16A1, TRAPPC5, TBL3, NHERF2, IFI6, IGFBP4, CBX4, MELTF, CCDC124, HYAL1, TIMP1,
DUSP6, TCIRG1, FAM89B, ISOC2, REXO1, SBNO2, ACTB, PTMS, ARMC5, MIDN, DOHH, ARHGDIA, ANKRD9, TFAP4, ZNF48, NREP, CYBA, CCN2, PGLS, SIVA1
